Gene list: notum development (GO:0007477)
Species: Drosophila melanogaster
Database: FlyEnrichr library GO Biological Process GeneRIF Predicted zscore
Set type: genes predicted for the term from their co-expression with genes already linked to it

Genes (96):
18w ab Ama Antp ara bou bowl Btk CBP Cep135 ci crb CtBP dan Dcp-1 Delta Dlish Dll dlp Doc1 Doc2 Doc3 dpp drl ds
E(spl)m7-HLH ec ed Egfr emc en esn exd eyg Fas3 fj ft fz fz2 gbb Gli grh grn gsb hbs heph hh hid hth ihog
Inx2 Inx3 jing Lac Lrt mav mid mirr mth N NetA nkd nmo noc Nrg Nrx-IV nub numb ogre PlexB pon Psi ptc pzg rib
robo2 rump sala salm sas sdk Ser shg sinu sog TBPH tgo tkv tld Toll-7 Tollo trn uif wg wls Wnt5
